Organism: Homo sapiens
Source: Human Phenotype Ontology gene annotations

Genes with this phenotype in their diseases (1):
- PI4KA (phosphatidylinositol 4-kinase alpha): polymicrogyria, perisylvian, with cerebellar hypoplasia and arthrogryposis (OMIM:616531, 1/3)

Phenotype: Unilateral wrist flexion contracture
A chronic loss of wrist joint motion on one side only.
Identifier: HP:0012454
Parent terms: is a Wrist flexion contracture
